Organism: Canis lupus familiaris
Source: Gene Ontology annotations
Aspect: biological process
Evidence codes: IEA electronic annotation

Genes annotated directly: involved in, IEA (6):
- HEATR1 (HEAT repeat containing 1)
- NOC4L (nucleolar complex associated 4 homolog)
- NOL8 (nucleolar protein 8)
- RPF2 (ribosome production factor 2 homolog)
- RRS1 (ribosome biogenesis regulator 1 homolog)
- UTP25 (UTP25 small subunit processome component)

GO term: protein localization to nucleolus
A process in which a protein is transported to, or maintained in, a location within a nucleolus.
Identifier: GO:1902570
Synonyms: protein localisation in nucleolus; protein localisation to nucleolus; protein localization in nucleolus
Parent terms: is a protein localization to nucleus
